GO term: proton export across plasma membrane
Species: Nakaseomyces glabratus CBS 138
Database: Gene Ontology annotations
Description: The directed movement of hydrogen ions (protons) from inside a cell, across the plasma membrane and into the extracellular region.
Identifier: GO:0120029
Synonyms: hydrogen ion export across plasma membrane
Parent terms: is a export across plasma membrane; is a proton transmembrane transport
Aspect: biological process
Evidence codes: IEA electronic annotation

Genes annotated directly (2):
- CNH1: acts upstream of or within, IEA
- PMA1 (H(+)-exporting P2-type ATPase PMA1): acts upstream of or within, IEA
